Curated Gene Ontology annotations of one organism
Evidence codes: ISS sequence or structural similarity

cytochrome-c oxidase activity (molecular function, GO:0004129)
- MT-CO2 (Cytochrome c oxidase subunit 2): enables, ISS; contributes to, ISS

mitochondrial inner membrane (cellular component, GO:0005743)
- MT-CO2: located in, ISS

respiratory chain complex IV (cellular component, GO:0045277)
- MT-CO2: part of, ISS

Organism: Malacomys longipes
